Organism: Homo sapiens
Source: DisGeNET, curated associations
Class: Disease or Syndrome

Associated genes (48):
- CFTR (CF transmembrane conductance regulator): score 0.50; CTD; 2 papers
- NR5A1 (nuclear receptor subfamily 5 group A member 1): score 0.45; CTD; 1 papers
- AURKC (aurora kinase C): score 0.43; CTD; 1 papers
- FSHB (follicle stimulating hormone subunit beta): score 0.42; CTD; 1 papers
- AR (androgen receptor): score 0.40; CTD; 3 papers
- CYP1A1 (cytochrome P450 family 1 subfamily A member 1): score 0.40; CTD; 1 papers
- ESR1 (estrogen receptor 1): score 0.40; CTD; 2 papers
- LHCGR (luteinizing hormone/choriogonadotropin receptor): score 0.40; CTD; 1 papers
- MTHFR (methylenetetrahydrofolate reductase): score 0.40; CTD; 1 papers
- NOS3 (nitric oxide synthase 3): score 0.37; CTD; 1 papers
- POLG (DNA polymerase gamma, catalytic subunit): score 0.37; CTD; 1 papers
- MTR (5-methyltetrahydrofolate-homocysteine methyltransferase): score 0.36; CTD; 1 papers
- MTRR (5-methyltetrahydrofolate-homocysteine methyltransferase reductase): score 0.36; CTD; 1 papers
- TP53 (tumor protein p53): score 0.36; CTD; 1 papers
- AHR (aryl hydrocarbon receptor): score 0.34; CTD; 1 papers
- ACE (angiotensin I converting enzyme): score 0.33; CTD; 1 papers
- PON1 (paraoxonase 1): score 0.33; CTD; 2 papers
- OGG1 (8-oxoguanine DNA glycosylase): score 0.32; CTD; 1 papers
- BCL2 (BCL2 apoptosis regulator): score 0.31; CTD; 1 papers
- CYP17A1 (cytochrome P450 family 17 subfamily A member 1): score 0.31; CTD; 1 papers
- GPX4 (glutathione peroxidase 4): score 0.31; CTD; 2 papers
- MDM2 (MDM2 proto-oncogene): score 0.31; CTD; 1 papers
- SOD2 (superoxide dismutase 2): score 0.31; CTD; 1 papers
- NSUN7 (NOP2/Sun RNA methyltransferase family member 7): score 0.31; CTD; 1 papers
- DNAAF4 (dynein axonemal assembly factor 4): score 0.31; CTD; 1 papers
- NANOS2 (nanos C2HC-type zinc finger 2): score 0.31; CTD; 1 papers
- ALDH2 (aldehyde dehydrogenase 2 family member): score 0.30; CTD; 1 papers
- BAX (BCL2 associated X, apoptosis regulator): score 0.30; CTD; 1 papers
- CBL (Cbl proto-oncogene): score 0.30; CTD; 1 papers
- TSC22D3 (TSC22 domain family member 3): score 0.30; CTD; 1 papers
- ENO1 (enolase 1): score 0.30; CTD; 1 papers
- STX2 (syntaxin 2): score 0.30; CTD; 1 papers
- GNRH1 (gonadotropin releasing hormone 1): score 0.30; CTD; 1 papers
- HOXD11 (homeobox D11): score 0.30; CTD; 1 papers
- LDHC (lactate dehydrogenase C): score 0.30; CTD; 2 papers
- LHB (luteinizing hormone subunit beta): score 0.30; CTD; 3 papers
- RAD23B (RAD23 nucleotide excision repair protein B): score 0.30; CTD; 1 papers
- SELENOP (selenoprotein P): score 0.30; CTD; 1 papers
- KMT2D (lysine methyltransferase 2D): score 0.30; CTD; 1 papers
- CDC14A (cell division cycle 14A): score 0.30; CTD; 1 papers
- NR1H4 (nuclear receptor subfamily 1 group H member 4): score 0.30; CTD; 1 papers
- CST8 (cystatin 8): score 0.30; CTD; 1 papers
- TDRD7 (tudor domain containing 7): score 0.30; CTD; 1 papers
- DROSHA (drosha ribonuclease III): score 0.30; CTD; 1 papers
- ELOVL2 (ELOVL fatty acid elongase 2): score 0.30; CTD; 1 papers
- TAS1R3 (taste 1 receptor member 3): score 0.30; CTD; 1 papers
- GNAT3 (G protein subunit alpha transducin 3): score 0.30; CTD; 1 papers
- ENO4 (enolase 4): score 0.30; CTD; 1 papers

Disease: Male infertility
UMLS: C0021364
